# AP-1 adaptor complex

Organism: Macaca mulatta
Source: Gene Ontology annotations
Aspect: cellular component
Evidence codes: IBA biological aspect of ancestor; IEA electronic annotation

A heterotetrameric AP-type membrane coat adaptor complex that consists of beta1, gamma, mu1 and sigma1 subunits and links clathrin to the membrane surface of a vesicle; vesicles with AP-1-containing coats are normally found primarily in the trans-Golgi network. In at least humans, the AP-1 complex can be heterogeneric due to the existence of multiple subunit isoforms encoded by different genes (gamma1 and gamma2, mu1A and mu1B, and sigma1A, sigma1B and sigma1C).

Genes annotated directly (6):
- AP1S1 (adaptor related protein complex 1 subunit sigma 1): part of, IEA
- AFTPH (aftiphilin): part of, IBA; IEA
- AP1G1 (adaptor related protein complex 1 subunit gamma 1): part of, IEA; IBA
- AP1G2 (adaptor related protein complex 1 subunit gamma 2): part of, IBA; IEA
- AP1S3 (adaptor related protein complex 1 subunit sigma 3): part of, IEA
- AP1S2 (adaptor related protein complex 1 subunit sigma 2): part of, IEA

Genes annotated directly: part of, IBA (5):
CLBA1, SLC18A3, AP1M1, AP1M2, AP1B1

Identifier: GO:0030121
Synonyms: HA1; HA1 clathrin adaptor
Parent terms: is a clathrin adaptor complex; part of clathrin coat of trans-Golgi network vesicle
